GO term: ADP:phosphate antiporter activity
Species: Xenopus tropicalis
Database: Gene Ontology annotations
Description: Enables the transfer of ADP from one side of a membrane to the other according to the reaction: ADP(out) + phosphate(in) = ADP(in) + phosphate(out).
Identifier: GO:0140988
Synonyms: ADP:inorganic phosphate antiporter activity; inorganic phosphate:ADP antiporter activity
Parent terms: is a ADP transmembrane transporter activity; is a organophosphate:phosphate antiporter activity
Aspect: molecular function
Evidence codes: ISS sequence or structural similarity

Genes annotated directly (1):
- slc25a24 (solute carrier family 25 member 24): enables, ISS
